Autosomal recessive proximal renal tubular acidosis
Homo sapiens, Orphanet rare diseases and associated genes

A rare autosomal recessive form of proximal renal tubular acidosis characterized by an isolated defect in the proximal tubule leading to the decreased reabsorption of bicarbonate and consequentially to urinary bicarbonate wastage. Presentation is typically with hyperchloremic acidosis, usually occurring in childhood. Extrarenal manifestations include ocular abnormalities (band keratopathy, glaucoma, and cataracts), intellectual disability and severe growth retardation. Other features like dental enamel defects, basal ganglia calcification and pancreatitis are sometimes present.

Identifier: ORPHA:93607
Parent terms: is a Rare syndromic intellectual disability without multiple congenital anomalies/dysmorphic syndrome; is a Proximal renal tubular acidosis

Associated genes (1):
- SLC4A4 (solute carrier family 4 member 4): disease-causing germline mutation(s)
